Organism: Homo sapiens
Source: ChEA3 tissue library, adipose
Content: genes co-expressed with the factor in samples of this tissue

Co-expressed genes (300):
EIF4G3, LARP1, GPATCH8, ZNF618, FAM120B, TMEM131, SYNRG, ZBTB39, CREB3L2, MED14, R3HDM1, MIA3, SETD5, ZNF532, CDC42BPA, ZMYM3, CNOT4, ARHGEF9, TRIM44, PARVA, TUT4, PTPN14, LRP6, BTBD7, MAML3,
XPO7, SAP130, ARHGAP35, WWC2, CCSER2, NEK1, HIF1AN, OSBP, GJC1, ENTPD5, KAT6B, USP42, SEC61A2, TENM4, YLPM1, RALGAPB, PEAK1, ZNF606, TTC17, RSF1, EP300, TEAD1, FBXL20, SEC24B, ZNF609,
NCOA6, ERC1, RNF111, TP53BP1, MTCL2, RNF214, FAM222B, SRCAP, GSK3B, AC090094.1, SMG7, AFF3, PCDHB13, KDM3B, POM121C, UTP14C, TCAF1, CLASP1, ZNF587, PHACTR4, ZNF142, MBD5, KIF3A, TRIP11, WDR44,
ANKIB1, ZNF677, AAK1, LRRFIP1P1, TTC3, MID2, VPS39, SEPTIN11, KMT2E, PROSER1, WIPF2, CDK5RAP2, ANKRD52, ATXN2, AKAP11, CSNK2A2, PLEKHM3, SSH1, ZNF667, PRRC2C, MAML2, STXBP1, GTF2I, ZNF41, BOD1L1,
CRMP1, GATAD2B, OTUD4, RBFOX2, ICE1, CHD6, ZNF621, KAT6A, ZNF134, PHACTR2, LATS1, NIPBL, RPRD2, SMCR8, ANKHD1-EIF4EBP3, BBX, METTL16, CLIP1, TCF20, CLPX, BCL7A, POM121, GOSR1, CHAMP1, ZNF674,
BRPF3, KIAA0753, GIGYF2, ABI2, PHF21A, TLCD2, CDK12, CBX5, HMGXB4, ZNF605, KCND3, KIF16B, AFF4, ZNF175, DYNC2I1, VAPB, JMY, BDP1, CEP290, RP11-274B21.1, ASXL2, QSER1, EMSY, TJP1, AREL1,
PROSER3, NAV1, SERTAD2, BCL9, ZCCHC14, NBR2, KANSL1, THAP6, CLINT1, CLCC1, KIDINS220, RAB3IP, SYNJ1, SPEN, RFX7, WNK1, GOLGA4, NSD3, MAP4, MED1, TAF3, SOCS7, USF3, RUNX1T1, RIMOC1,
SPDYE16, SNX19, SCAF4, BRD10, EPS15L1, MSI2, SLC30A4, IFT81, DNAJC21, ZC3HAV1L, LHX4, CSPP1, ARK2C, XIAP, ENAH, AUTS2, ZSCAN25, ANKRD17, FAM193A, AVL9, ZFP91, BPTF, ZNF791, RNMT, SRRM1,
PAXIP1, AC141586.5, SIN3A, ZNF470, ATRX, DZIP3, CEP135, NF1, KMT2A, ZFHX4, PUM1, OCRL, TMED8, DPF2, DLG5, BAZ1B, KDM2A, FIGN, PRDM2, LIN54, ARID1A, FBXL7, CLCN3, MTF1, GOLGB1,
NHS, SIMC1, AEBP2, ZNF585B, MYH10, SP1, NRDE2, TLK1, SEC24A, NCKAP5, GON4L, FNDC3B, GARRE1, TPR, EIF3A, PCDHGB7, UBN2, BRWD3, ASH1L, MAVS, SERINC5, SCAI, GPATCH1, MTOR, MBTPS2,
MARCHF6, CDC73, GAB2, DOCK7, ZNF623, ZFP64, EXOG, ZKSCAN8, ZFP28, BICRAL, BCAS3, ZNHIT6, ZNF592, CLOCK, C5orf22, ZHX3, ATF7IP, LARP4B, ERCC6, HELZ, PPP2R3A, PRR3, FOXJ3, PCDHGA6, ZNF542P,
RBM28, ZNF737, XYLB, ARCN1, ANKRD11, SMARCA2, RGP1, SLC9A1, GOLGA8R, APP, TNRC6A, PATL1, VCL, ZFC3H1, BAZ2A, CAMSAP2, KDM5A, TAMM41, STPG1, ADAMTS12, AP1G1, ZFYVE9, FYCO1, RREB1, ZHX2

Transcription factor: ZNF827 (zinc finger protein 827)
